Organism: Homo sapiens
Source: Harmonizome dataset Tabula Sapiens Gene-Cell Associations
Set type: cell type
Association: gene-cell type associations by differential expression of gene across cell types
Measurement: gene expression by RNA-seq

Genes (100):
- IDI2 (isopentenyl-diphosphate delta isomerase 2)
- PPP1R27 (protein phosphatase 1 regulatory subunit 27)
- ANKRD2 (ankyrin repeat domain 2)
- MYL2 (myosin light chain 2)
- RPL3L (ribosomal protein L3 like)
- CA3 (carbonic anhydrase 3)
- TMOD4 (tropomodulin 4)
- XIRP2 (xin actin binding repeat containing 2)
- TNNT1 (troponin T1, slow skeletal type)
- KLHL40 (kelch like family member 40)
- SLN (sarcolipin)
- TNNC2 (troponin C2, fast skeletal type)
- SMTNL1 (smoothelin like 1)
- ANKRD23 (ankyrin repeat domain 23)
- MYOZ1 (myozenin 1)
- PRKAG3 (protein kinase AMP-activated non-catalytic subunit gamma 3)
- TCAP (titin-cap)
- LMOD3 (leiomodin 3)
- KLHL41 (kelch like family member 41)
- MB (myoglobin)
- NEB (nebulin)
- CHRNG (cholinergic receptor nicotinic gamma subunit)
- MYF6 (myogenic factor 6)
- CIMIP2B (ciliary microtubule inner protein 2B)
- DDIT4L (DNA damage inducible transcript 4 like)
- MYBPC1 (myosin binding protein C1)
- DES (desmin)
- MYOT (myotilin)
- ART3 (ADP-ribosyltransferase 3 (inactive))
- SCN1B (sodium voltage-gated channel beta subunit 1)
- ARPP21 (cAMP regulated phosphoprotein 21)
- VGLL2 (vestigial like family member 2)
- CKM (creatine kinase, M-type)
- MYLK2 (myosin light chain kinase 2)
- MYPN (myopalladin)
- STAC3 (SH3 and cysteine rich domain 3)
- MYOG (myogenin)
- CACNG1 (calcium voltage-gated channel auxiliary subunit gamma 1)
- MYL1 (myosin light chain 1)
- COX6A2 (cytochrome c oxidase subunit 6A2)
- ACTA1 (actin alpha 1, skeletal muscle)
- RAPSN (receptor associated protein of the synapse)
- CACNB1 (calcium voltage-gated channel auxiliary subunit beta 1)
- TXLNB (taxilin beta)
- ACTN3 (actinin alpha 3)
- UCP3 (uncoupling protein 3)
- DUSP13B (dual specificity phosphatase 13B)
- ENO3 (enolase 3)
- LRRC39 (leucine rich repeat containing 39)
- CKMT2 (creatine kinase, mitochondrial 2)
- ANK1 (ankyrin 1)
- MRLN (myoregulin)
- JSRP1 (junctional sarcoplasmic reticulum protein 1)
- TRIM54 (tripartite motif containing 54)
- PYGM (glycogen phosphorylase, muscle associated)
- BIN1 (bridging integrator 1)
- EEF1A2 (eukaryotic translation elongation factor 1 alpha 2)
- SLC25A4 (solute carrier family 25 member 4)
- RBFOX1 (RNA binding fox-1 homolog 1)
- PDLIM3 (PDZ and LIM domain 3)
- PGAM2 (phosphoglycerate mutase 2)
- TTN (titin)
- PKIA (cAMP-dependent protein kinase inhibitor alpha)
- FITM1 (fat storage inducing transmembrane protein 1)
- POPDC2 (popeye domain cAMP effector 2)
- TMEM38A (transmembrane protein 38A)
- LRRC38 (leucine rich repeat containing 38)
- TPM1 (tropomyosin 1)
- MYOM1 (myomesin 1)
- PEBP4 (phosphatidylethanolamine binding protein 4)
- SYNPO2L (synaptopodin 2 like)
- HACD1 (3-hydroxyacyl-CoA dehydratase 1)
- IP6K3 (inositol hexakisphosphate kinase 3)
- ASB12 (ankyrin repeat and SOCS box containing 12)
- ABRA (actin binding Rho activating protein)
- ASB2 (ankyrin repeat and SOCS box containing 2)
- TNNI2 (troponin I2, fast skeletal type)
- COX7A1 (cytochrome c oxidase subunit 7A1)
- CRYAB (crystallin alpha B)
- HBA2 (hemoglobin subunit alpha 2)
- PTGES3L (prostaglandin E synthase 3 like)
- ACTN2 (actinin alpha 2)
- TMEM233 (transmembrane protein 233)
- MYLK3 (myosin light chain kinase 3)
- FBXO40 (F-box protein 40)
- ITGB1BP2 (integrin subunit beta 1 binding protein 2)
- ADPRHL1 (ADP-ribosylhydrolase like 1)
- AMY2B (amylase alpha 2B)
- RBM24 (RNA binding motif protein 24)
- MYL6B (myosin light chain 6B)
- CFL2 (cofilin 2)
- AGMAT (agmatinase (putative))
- CMYA5 (cardiomyopathy associated 5)
- FLNC (filamin C)
- KLHL31 (kelch like family member 31)
- HSPB7 (heat shock protein family B (small) member 7)
- PDLIM5 (PDZ and LIM domain 5)
- LDB3 (LIM domain binding 3)
- CSTB (cystatin B)
- FABP3 (fatty acid binding protein 3)

Gene list: Muscle-slow muscle cell
slow muscle cell from muscle associated with CL_0000189 (Tabula Sapiens)
